Cell type: Mesothelial cells, Gut
Species: Homo sapiens
Database: singleCellBase
Papers: Tumor-promoting macrophages prevail in malignant ascites of advanced gastric cancer
Tissue: Gut

Markers, PMID 33277616 (6):
- ACTA2 (actin alpha 2, smooth muscle)
- CDH2 (cadherin 2)
- CLDN1 (claudin 1)
- KRT18 (keratin 18)
- KRT8 (keratin 8)
- TJP1 (tight junction protein 1)
